Organism: Homo sapiens
Source: ChEA3 tissue library, upper GI
Content: genes co-expressed with the factor in samples of this tissue

Co-expressed genes (300):
NPHP3-ACAD11, CTD-2623N2.3, RP11-129B9.1, RP11-462B18.1, RP11-44N17.2, PTCH1, EIF5AP2, MTND2P11, RP11-504P24.5, RP11-395M19.1, LLPAC-136A2.1, SERPINA12, RP11-108M9.5, FCF1P6, RP11-475E11.9, NDUFB1P2, NPR2, RPL15P2, COL13A1, RHBDL3, RP4-566D2.1, RNF8, C1orf35, BTF3P8, RP11-106M7.4,
RP11-290L1.4, VCPKMT, EID1, PCDH10, TMEM35A, PABPC1P3, DNM3, HIRIP3, AC073465.3, DEPDC4, SNRPG, AC016909.2, SEL1L2, AC005722.4, PLSCR2, AC011530.4, SRBD1, MAPK6P2, ZNF738, GOT1L1, NDUFB11, RP5-1065J22.2, RPL7P53, VN2R3P, TET1,
CGAS, RP11-734J24.1, RP11-362F19.2, CXorf65, RPL7AP26, RP11-509M23.1, PIP5K1P1, RPL21P11, RP1-206D15.5, OR5BE1P, ZNF329, HNRNPA1P72, RPS7P13, STPG2, SUMO2P16, NUP85, CFAP97, SPRY4, AC063976.7, GPATCH3, OLFML1, TULP3, MTCYBP14, RP4-682C21.2, PPIC,
PBK, ENSAP2, ARHGEF33, MS4A5, RAB34, NEIL3, B4GALT6, RPL5P30, SMIM3, ACOT9, NEK1, TREX1, NOSIP, TBX22, TIMM17B, KCNB2, SPAG8, RP11-8J23.1, RIOK1, RPS15AP3, ZNF501, RHEB, RP11-1074O12.1, TUSC3, RP11-235D19.2,
RPL21P43, PHB1P4, DZIP1, CKAP2, NCAPGP1, C17orf75, ZNF266, CH17-53B9.2, CHEK2P2, RP1-144C9.2, EEF1E1-BLOC1S5, POLR2G, CTB-47B8.1, OST4, NUTF2P6, RP13-565O16.2, UBL5P2, RP11-561N12.1, BRD8, CYTL1, FOXL2, NDUFV1, NCBP2AS2, HUS1B, ZNHIT3,
C18ORF21, IQCB2P, HMGB1, SLC19A4P, RP11-74E24.2, AC156455.2, AC113404.1, STARD3NL, BNIP3P5, IGLON5, RPL10P3, RPL7P44, UQCC5, PPCS, HMGB1P41, EEF1B2P6, SEPSECS, RP11-15G8.1, INSYN2B, IL7, RNF24, TBCA, RP3-486I3.4, PPP2R5C, NRADDP,
POC1A, DCST2, ZNF836, RP11-727F15.14, SYNRG, TPO, LOC102724594, RPS23, GFRA2, CCDC102A, CNMD, NT5DC4, FAM76B, XCR1, ZNF833P, RP11-204K16.1, NPM1P6, ZNF311, ATP5PD, AADAT, SDR42E2, EEF1GP8, RP11-270C12.3, TRPA1, LPXN,
ZC2HC1C, SARS2, SOWAHD, SURF2, FABP5P2, RPL5P28, ALKAL2, RP11-777J24.1, GABRR3, MSANTD3-TMEFF1, PHF11, ZC3H13, RPL29P25, PLEKHA4, SRRM3, METTL4, AL121578.7, TMSB15B, PRMT6, PDIK1L, TGFB1I1, AMD1P1, ZNF887P, FIBP, GNAI1,
RPL31P57, RP11-106J23.1, SLC16A9, CHURC1-FNTB, RPS2P24, VAPA, APOM, MPPE1, KIF20B, IGF2BP1, HCFC1R1, MIA, ZNF717, ANAPC11, SEPTIN4, SPSB3, RAB4B, RP11-1094M14.1, COQ3, DOK6, HNRNPA3P11, FAM50B, MORF4L1, EED, ATP5PF,
AC007279.2, RP1-281H8.3, IFFO1, AURKB, RGPD4, FKBP7, TRIM3, FBXW12, KLRC1, SPATS1, SNCG, CRIPT, AP000361.2, DNTTIP2, FTH1P10, NUTM2D, ZNF569, RPL7AP34, RP11-140L24.3, NSMCE2, TDP1, EMC2, NDST4, SMC1A, EEF1B2P8,
TMEM91, ATG4C, CCDC14, WDR46, GTF2H2, PFDN5, DUS3L, DYRK4, ITFG2, TMBIM4, CPXM1, RP11-34P1.2, SNAI2, CTDSPL2, CCDC121, RPSAP18, CRISPLD2, RPS15, VPS50, AC006335.11, EPS8, LEKR1, ZNF654, SLC35B4, DUTP3,
OR14C36, DPAGT1, UTP14C, GP1BB, RP11-16E23.4, MAD2L2, SPATA1, ZNF148, RHOT1P3, PTMAP1, PLA2G12A, CAMK2A, SIRPD, HYLS1, NAP1L5, CTD-2651B20.2, VEGFA, RPL12P19, BMP4, PRDX2P1, GLYATL2, CTC-554D6.1, RP11-486G15.1, MTFR1L, ARL6IP5

Transcription factor: ZNF576 (zinc finger protein 576)
